alcohol-related birth defects
Xenopus tropicalis, Alliance of Genome Resources disease annotations

A fetal alcohol spectrum disorder that results in damage to organs, bones, or muscles due to prenatal alcohol exposure.

Identifier: DOID:0050668
Synonyms: alcohol fetopathy; alcohol-related birth defect; ARBD
Parent terms: is a fetal alcohol spectrum disorder
Evidence codes: IEA electronic annotation

Associated genes (3):
- ank3 (ankyrin 3, node of Ranvier (ankyrin G)): implicated via orthology, IEA based on ANK3 (Hsa)
- rps6ka1 (ribosomal protein S6 kinase A1): implicated via orthology, IEA based on RPS6KA1 (Hsa)
- arhgef10 (Rho guanine nucleotide exchange factor 10): implicated via orthology, IEA based on ARHGEF10 (Hsa)
